macrophage colony-stimulating factor signaling pathway
Bos taurus, Gene Ontology annotations

The series of molecular signals initiated by the binding of the cytokine macrophage colony-stimulating factor (M-CSF) to its receptor on the surface of a target cell, and ending with the regulation of a downstream cellular process, e.g. transcription.

Identifier: GO:0038145
Synonyms: M-CSF signaling pathway; macrophage colony-stimulating factor signalling pathway
Parent terms: is a cytokine-mediated signaling pathway; part of cellular response to macrophage colony-stimulating factor stimulus
Aspect: biological process
Evidence codes: IEA electronic annotation

Genes annotated directly (1):
- CSF1R (colony stimulating factor 1 receptor): involved in, IEA
